GO term: ubiquitin-dependent glycoprotein ERAD pathway
Species: Gallus gallus
Database: Gene Ontology annotations
Description: An ERAD pathway whereby endoplasmic reticulum (ER)-resident glycoproteins are targeted for degradation. Includes differential processing of the glycoprotein sugar chains, retrotranslocation to the cytosol and degradation by the ubiquitin-proteasome pathway. A glycoprotein is a compound in which a carbohydrate component is covalently bound to a protein component.
Identifier: GO:0097466
Synonyms: ER-associated glycoprotein degradation; glycoprotein ERAD; gpERAD
Parent terms: is a glycoprotein catabolic process; is a ERAD pathway; is a response to glycoprotein
Aspect: biological process
Evidence codes: IBA biological aspect of ancestor

Genes annotated directly (1):
- EDEM2 (ER degradation enhancing alpha-mannosidase like protein 2): involved in, IBA
